GO term: anterior/posterior axis specification, embryo
Species: Mus musculus
Database: Gene Ontology annotations
Description: The specification of the anterior/posterior axis of the embryo by the products of genes expressed maternally and genes expressed in the zygote.
Identifier: GO:0008595
Parent terms: is a embryonic axis specification; is a anterior/posterior axis specification; part of tripartite regional subdivision
Child terms with annotated genes: zygotic determination of anterior/posterior axis, embryo (5); maternal determination of anterior/posterior axis, embryo (6)
Aspect: biological process
Evidence codes: IDA direct assay; IEA electronic annotation; IMP mutant phenotype; ISO sequence orthology; ISS sequence or structural similarity

Genes annotated directly (7):
- Tcf7l1 (transcription factor 7 like 1 (T cell specific, HMG box)): acts upstream of or within, IMP PMID:14668413
- Wnt5a (WNT family member 5A): involved in, IDA PMID:9054360
- Frs2 (fibroblast growth factor receptor substrate 2): acts upstream of or within, IMP (occurs in embryo) PMID:15870281
- Tasor (transcription activation suppressor): involved in, IMP PMID:28839193
- Tbx3 (T-box 3): involved in, ISS; IEA; ISO
- Fzd5 (frizzled class receptor 5): involved in, IEA; ISO
- Cripto (cripto, EGF-CFC family member): acts upstream of or within, IMP PMID:9790191

Further genes annotated to more specific terms (11):
- Nckap1 (NCK-associated protein 1)
- Neurog1 (neurogenin 1)
- Pcsk6 (proprotein convertase subtilisin/kexin type 6)
- Pld6 (phospholipase D family member 6)
- Tdrd1 (tudor domain containing 1)
- Tdrd5 (tudor domain containing 5)
- Tdrd6 (tudor domain containing 6)
- Tdrd7 (tudor domain containing 7)
- Tdrkh (tudor and KH domain containing protein)
- Tifab (TRAF-interacting protein with forkhead-associated domain, family member B)
- Wt1 (WT1 transcription factor)
